Organism: Xenopus tropicalis
Source: Gene Ontology annotations
Aspect: molecular function
Evidence codes: IBA biological aspect of ancestor; IEA electronic annotation

Genes annotated directly (6):
- srp68 (signal recognition particle 68kDa): enables, IEA
- srp9 (signal recognition particle 9kDa): enables, IEA
- srp54 (signal recognition particle 54kDa): enables, IEA; IBA
- srp72 (signal recognition particle 72kDa): enables, IEA; IBA
- srp19 (signal recognition particle 19kDa): enables, IEA; IBA
- srp14 (signal recognition particle 14kDa): enables, IEA

GO term: 7S RNA binding
Binding to a 7S RNA, the RNA component of the signal recognition particle (SRP).
Identifier: GO:0008312
Parent terms: is a RNA binding
